GO term: channel activator activity
Species: Sus scrofa
Database: Gene Ontology annotations
Description: Direct interaction with a channel (binding or modification), resulting in its opening. A channel catalyzes energy-independent facilitated diffusion, mediated by passage of a solute through a transmembrane aqueous pore or channel.
Identifier: GO:0099103
Synonyms: channel gating activity
Parent terms: is a channel regulator activity; is a transporter activator activity
Child terms with annotated genes: potassium channel activator activity (7)
Aspect: molecular function
Evidence codes: IEA electronic annotation; ISS sequence or structural similarity

Genes annotated directly (1):
- STING1 (stimulator of interferon response cGAMP interactor 1): enables, ISS

Genes annotated directly: enables, IEA (4):
ARFGAP2, CACHD1, RANGRF, SMDT1

Further genes annotated to more specific terms (7):
- LRRC3C (leucine rich repeat containing 3C)
- LRRC26 (leucine rich repeat containing 26)
- LRRC55 (leucine rich repeat containing 55)
- LRRC52 (leucine rich repeat containing 52)
- LRRC3 (leucine rich repeat containing 3)
- AKAP9 (A-kinase anchoring protein 9)
- LRRC38 (leucine rich repeat containing 38)
